MPT_INCREASED_PANCREAS_TUMOR_INCIDENCE
Mus musculus, MSigDB 2026.2.Mm, tumour phenotype ontology

greater than the expected number of neoplams in the pancreas occurring in a specific population in a given time period

Exact source: MP:0009153

Members (13):
Bap1, Bhlha15, Cul9, Gcgr, Hic1, Men1, Ndrg2, Nsmce2, Pcsk2, Prdx1, Sirt2, Tnk1, Trp53
